# lipid transport across blood-brain barrier

Organism: Homo sapiens
Source: Gene Ontology annotations
Aspect: biological process
Evidence codes: IBA biological aspect of ancestor; IEA electronic annotation; IMP mutant phenotype; ISS sequence or structural similarity

The directed movement of lipid molecules passing through the blood-brain barrier.

Genes annotated directly (5):
- CD36 (CD36 molecule (CD36 blood group)): involved in, IMP (has input butyric acid; has target start location apical plasma membrane; has target end location basolateral plasma membrane; has input tetradecanoic acid; has target start location apical plasma membrane) PMID:21395585
- FABP5 (fatty acid binding protein 5): involved in, IMP (has input linoleic acid; has target start location apical plasma membrane; has target end location basolateral plasma membrane; has input oleic acid; has target start location apical plasma membrane) PMID:21395585
- MFSD2A (MFSD2 lysolipid transporter A, lysophospholipid): involved in, IMP PMID:26005865; ISS; IBA; IEA
- SLC27A1 (solute carrier family 27 member 1): involved in, IMP (has input tetradecanoic acid; has target start location apical plasma membrane; has target end location basolateral plasma membrane; has input hexadecanoic acid; has target start location apical plasma membrane) PMID:21395585; IEA
- SLC27A4 (solute carrier family 27 member 4): involved in, IMP (has input linoleic acid; has target start location apical plasma membrane; has target end location basolateral plasma membrane) PMID:21395585; IEA

Identifier: GO:1990379
Synonyms: lipid transport across blood brain barrier
Parent terms: is a lipid transport; is a transport across blood-brain barrier
